microRNA set: PPP1R10
Species: Homo sapiens
Database: miEAA, miRTarBase mature

microRNAs (42):
hsa-let-7a-3p hsa-let-7b-3p hsa-let-7e-5p hsa-let-7f-1-3p hsa-miR-148b-5p hsa-miR-1914-3p hsa-miR-1914-5p hsa-miR-194-3p hsa-miR-299-3p hsa-miR-300 hsa-miR-30a-5p hsa-miR-3144-5p hsa-miR-3151-5p hsa-miR-3154 hsa-miR-3191-3p hsa-miR-324-3p hsa-miR-335-5p hsa-miR-338-5p hsa-miR-34a-5p hsa-miR-381-3p hsa-miR-383-5p hsa-miR-4291 hsa-miR-4310 hsa-miR-4447 hsa-miR-4472
hsa-miR-4652-5p hsa-miR-4654 hsa-miR-4666a-3p hsa-miR-4666b hsa-miR-4769-5p hsa-miR-491-5p hsa-miR-5195-5p hsa-miR-592 hsa-miR-597-5p hsa-miR-615-3p hsa-miR-6742-5p hsa-miR-6796-5p hsa-miR-6810-5p hsa-miR-6874-3p hsa-miR-7157-5p hsa-miR-759 hsa-miR-98-3p
